prothoracic dorsal triscolopidial chordotonal organ dch3
Drosophila melanogaster, FlyBase phenotype annotations (phenotypic class, or the anatomical structure affected)

Triscolopidial chordotonal organ located in the dorsal sensory cluster of the embryonic/larval prothoracic segment.

Identifier: FBbt:00002734
Synonyms: dch3x
Parent terms: is a larval sense organ; is a chordotonal organ of prothoracic segment; is a triscolopidial chordotonal organ; part of larval prothoracic dorsal sensory cluster

Genes whose perturbation gives this phenotype (1):
- hth (homothorax): hth<C1> PMID:11156989; hth<5E04> PMID:11156989
